anaphase-promoting complex
Candidozyma auris, Gene Ontology annotations

A ubiquitin ligase complex that degrades mitotic cyclins and anaphase inhibitory protein, thereby triggering sister chromatid separation and exit from mitosis. Substrate recognition by APC occurs through degradation signals, the most common of which is termed the Dbox degradation motif, originally discovered in cyclin B.

Identifier: GO:0005680
Synonyms: anaphase promoting complex; cyclosome
Parent terms: is a nuclear ubiquitin ligase complex; is a cullin-RING ubiquitin ligase complex
Aspect: cellular component
Evidence codes: IEA electronic annotation

Genes annotated directly: part of, IEA (7):
B9J08_002645 B9J08_002922 B9J08_003781 CJI97_002698 CJI97_003314 CJI97_004184 CJI97_004994
